microRNA set: heterophilic cell-cell adhesion via plasma membrane cell adhesion molecules (GO:0007157)
Species: Homo sapiens
Database: miEAA, GO Annotations indirect mature

microRNAs (636):
hsa-let-7a-2-3p, hsa-let-7b-5p, hsa-let-7c-3p, hsa-let-7g-3p, hsa-miR-1-3p, hsa-miR-100-3p, hsa-miR-101-3p, hsa-miR-103a-3p, hsa-miR-106a-5p, hsa-miR-106b-5p, hsa-miR-10a-5p, hsa-miR-10b-5p, hsa-miR-1193, hsa-miR-1197, hsa-miR-1207-5p, hsa-miR-1208, hsa-miR-122-5p, hsa-miR-1231, hsa-miR-1233-5p, hsa-miR-1236-3p, hsa-miR-1238-3p, hsa-miR-124-3p, hsa-miR-1246, hsa-miR-1247-3p, hsa-miR-1249-5p,
hsa-miR-1251-3p, hsa-miR-1252-3p, hsa-miR-1255a, hsa-miR-1255b-5p, hsa-miR-1256, hsa-miR-125a-3p, hsa-miR-126-3p, hsa-miR-1268a, hsa-miR-1268b, hsa-miR-1270, hsa-miR-1273h-3p, hsa-miR-1277-5p, hsa-miR-128-3p, hsa-miR-1283, hsa-miR-1285-3p, hsa-miR-129-5p, hsa-miR-1299, hsa-miR-1304-3p, hsa-miR-130a-5p, hsa-miR-130b-3p, hsa-miR-132-3p, hsa-miR-1321, hsa-miR-1324, hsa-miR-1343-3p, hsa-miR-1343-5p,
hsa-miR-135a-5p, hsa-miR-136-5p, hsa-miR-138-2-3p, hsa-miR-139-3p, hsa-miR-140-3p, hsa-miR-141-3p, hsa-miR-141-5p, hsa-miR-142-5p, hsa-miR-144-3p, hsa-miR-145-3p, hsa-miR-1468-3p, hsa-miR-146a-5p, hsa-miR-1470, hsa-miR-147a, hsa-miR-148a-3p, hsa-miR-148b-3p, hsa-miR-149-3p, hsa-miR-151a-5p, hsa-miR-152-3p, hsa-miR-155-5p, hsa-miR-1587, hsa-miR-15a-3p, hsa-miR-15a-5p, hsa-miR-15b-5p, hsa-miR-16-5p,
hsa-miR-17-3p, hsa-miR-17-5p, hsa-miR-181a-5p, hsa-miR-181b-2-3p, hsa-miR-181b-3p, hsa-miR-181b-5p, hsa-miR-181c-5p, hsa-miR-181d-5p, hsa-miR-182-5p, hsa-miR-1825, hsa-miR-1827, hsa-miR-185-3p, hsa-miR-185-5p, hsa-miR-186-5p, hsa-miR-18a-5p, hsa-miR-18b-5p, hsa-miR-190a-3p, hsa-miR-1910-3p, hsa-miR-1913, hsa-miR-192-5p, hsa-miR-193b-3p, hsa-miR-195-5p, hsa-miR-197-5p, hsa-miR-1976, hsa-miR-199a-5p,
hsa-miR-199b-5p, hsa-miR-19a-3p, hsa-miR-19b-3p, hsa-miR-200a-3p, hsa-miR-200b-3p, hsa-miR-200c-3p, hsa-miR-203a-3p, hsa-miR-20a-5p, hsa-miR-20b-5p, hsa-miR-21-5p, hsa-miR-211-3p, hsa-miR-2114-3p, hsa-miR-2115-3p, hsa-miR-2116-5p, hsa-miR-212-5p, hsa-miR-214-3p, hsa-miR-215-3p, hsa-miR-215-5p, hsa-miR-219b-3p, hsa-miR-22-5p, hsa-miR-221-3p, hsa-miR-222-3p, hsa-miR-2277-3p, hsa-miR-2355-5p, hsa-miR-23a-3p,
hsa-miR-23b-3p, hsa-miR-23c, hsa-miR-2467-3p, hsa-miR-2467-5p, hsa-miR-26b-5p, hsa-miR-27a-3p, hsa-miR-27b-3p, hsa-miR-27b-5p, hsa-miR-296-3p, hsa-miR-29a-3p, hsa-miR-302b-5p, hsa-miR-302c-5p, hsa-miR-302d-5p, hsa-miR-302f, hsa-miR-3065-5p, hsa-miR-30c-1-3p, hsa-miR-30c-2-3p, hsa-miR-31-3p, hsa-miR-31-5p, hsa-miR-3121-3p, hsa-miR-3124-3p, hsa-miR-3125, hsa-miR-3127-3p, hsa-miR-3127-5p, hsa-miR-3130-3p,
hsa-miR-3132, hsa-miR-3133, hsa-miR-3145-5p, hsa-miR-3150a-3p, hsa-miR-3154, hsa-miR-3157-5p, hsa-miR-3158-3p, hsa-miR-3160-3p, hsa-miR-3161, hsa-miR-3163, hsa-miR-3171, hsa-miR-3175, hsa-miR-3179, hsa-miR-3183, hsa-miR-3184-5p, hsa-miR-3186-3p, hsa-miR-3187-5p, hsa-miR-3188, hsa-miR-3189-3p, hsa-miR-3189-5p, hsa-miR-3199, hsa-miR-32-5p, hsa-miR-3201, hsa-miR-3202, hsa-miR-323a-5p,
hsa-miR-324-3p, hsa-miR-328-3p, hsa-miR-329-3p, hsa-miR-335-3p, hsa-miR-335-5p, hsa-miR-338-3p, hsa-miR-339-5p, hsa-miR-340-5p, hsa-miR-342-3p, hsa-miR-346, hsa-miR-34b-3p, hsa-miR-3606-3p, hsa-miR-3609, hsa-miR-361-3p, hsa-miR-361-5p, hsa-miR-3612, hsa-miR-3614-5p, hsa-miR-3616-5p, hsa-miR-3617-3p, hsa-miR-362-3p, hsa-miR-3620-5p, hsa-miR-3658, hsa-miR-365a-5p, hsa-miR-365b-5p, hsa-miR-3662,
hsa-miR-3667-3p, hsa-miR-3667-5p, hsa-miR-3670, hsa-miR-3678-3p, hsa-miR-3679-3p, hsa-miR-3686, hsa-miR-3691-3p, hsa-miR-3691-5p, hsa-miR-3692-3p, hsa-miR-374a-3p, hsa-miR-374b-3p, hsa-miR-375-3p, hsa-miR-376a-3p, hsa-miR-376b-3p, hsa-miR-376b-5p, hsa-miR-376c-5p, hsa-miR-377-3p, hsa-miR-377-5p, hsa-miR-378a-5p, hsa-miR-3911, hsa-miR-3916, hsa-miR-3924, hsa-miR-3925-3p, hsa-miR-3929, hsa-miR-3934-5p,
hsa-miR-3941, hsa-miR-3975, hsa-miR-423-5p, hsa-miR-424-5p, hsa-miR-4252, hsa-miR-4257, hsa-miR-4262, hsa-miR-4263, hsa-miR-4270, hsa-miR-4272, hsa-miR-4279, hsa-miR-4282, hsa-miR-4288, hsa-miR-429, hsa-miR-4290, hsa-miR-4306, hsa-miR-4307, hsa-miR-4316, hsa-miR-432-3p, hsa-miR-4327, hsa-miR-4328, hsa-miR-4420, hsa-miR-4421, hsa-miR-4428, hsa-miR-4433a-3p,
hsa-miR-4434, hsa-miR-4436a, hsa-miR-4441, hsa-miR-4446-3p, hsa-miR-4446-5p, hsa-miR-4475, hsa-miR-4477b, hsa-miR-4478, hsa-miR-4479, hsa-miR-448, hsa-miR-4480, hsa-miR-4484, hsa-miR-4492, hsa-miR-4496, hsa-miR-4498, hsa-miR-4502, hsa-miR-4505, hsa-miR-4509, hsa-miR-4516, hsa-miR-451b, hsa-miR-4524a-3p, hsa-miR-4524a-5p, hsa-miR-4524b-3p, hsa-miR-4524b-5p, hsa-miR-4529-5p,
hsa-miR-4531, hsa-miR-4533, hsa-miR-4536-5p, hsa-miR-4537, hsa-miR-4540, hsa-miR-455-3p, hsa-miR-4635, hsa-miR-4636, hsa-miR-4639-3p, hsa-miR-4643, hsa-miR-4644, hsa-miR-4649-3p, hsa-miR-4650-3p, hsa-miR-4650-5p, hsa-miR-4652-3p, hsa-miR-4656, hsa-miR-4659a-3p, hsa-miR-4659b-3p, hsa-miR-466, hsa-miR-4662a-5p, hsa-miR-4667-3p, hsa-miR-4667-5p, hsa-miR-4670-3p, hsa-miR-4675, hsa-miR-4677-5p,
hsa-miR-4683, hsa-miR-4691-3p, hsa-miR-4691-5p, hsa-miR-4696, hsa-miR-4698, hsa-miR-4700-5p, hsa-miR-4701-5p, hsa-miR-4703-3p, hsa-miR-4705, hsa-miR-4706, hsa-miR-4710, hsa-miR-4715-5p, hsa-miR-4716-3p, hsa-miR-4718, hsa-miR-4722-3p, hsa-miR-4722-5p, hsa-miR-4723-3p, hsa-miR-4723-5p, hsa-miR-4724-3p, hsa-miR-4725-5p, hsa-miR-4727-5p, hsa-miR-4728-5p, hsa-miR-4731-5p, hsa-miR-4735-3p, hsa-miR-4739,
hsa-miR-4740-3p, hsa-miR-4741, hsa-miR-4742-3p, hsa-miR-4743-3p, hsa-miR-4744, hsa-miR-4747-5p, hsa-miR-4749-5p, hsa-miR-4752, hsa-miR-4753-3p, hsa-miR-4755-3p, hsa-miR-4756-5p, hsa-miR-4757-5p, hsa-miR-4758-3p, hsa-miR-4763-3p, hsa-miR-4764-3p, hsa-miR-4768-3p, hsa-miR-4768-5p, hsa-miR-4769-3p, hsa-miR-4775, hsa-miR-4778-3p, hsa-miR-4781-5p, hsa-miR-4783-5p, hsa-miR-4789-3p, hsa-miR-4791, hsa-miR-4793-3p,
hsa-miR-4795-5p, hsa-miR-4796-3p, hsa-miR-4797-5p, hsa-miR-483-3p, hsa-miR-483-5p, hsa-miR-484, hsa-miR-485-5p, hsa-miR-486-3p, hsa-miR-486-5p, hsa-miR-488-5p, hsa-miR-491-5p, hsa-miR-495-3p, hsa-miR-495-5p, hsa-miR-497-5p, hsa-miR-5000-3p, hsa-miR-5001-5p, hsa-miR-5006-5p, hsa-miR-5007-5p, hsa-miR-5011-5p, hsa-miR-503-5p, hsa-miR-506-5p, hsa-miR-508-5p, hsa-miR-5088-5p, hsa-miR-5092, hsa-miR-512-5p,
hsa-miR-513a-3p, hsa-miR-513a-5p, hsa-miR-513c-3p, hsa-miR-513c-5p, hsa-miR-514b-5p, hsa-miR-5189-3p, hsa-miR-5189-5p, hsa-miR-5192, hsa-miR-5193, hsa-miR-5196-5p, hsa-miR-5197-5p, hsa-miR-519a-3p, hsa-miR-519b-3p, hsa-miR-519c-3p, hsa-miR-519d-3p, hsa-miR-519d-5p, hsa-miR-520d-5p, hsa-miR-520f-5p, hsa-miR-524-5p, hsa-miR-526b-3p, hsa-miR-532-5p, hsa-miR-539-5p, hsa-miR-545-3p, hsa-miR-548a-5p, hsa-miR-548ab,
hsa-miR-548ad-5p, hsa-miR-548ae-3p, hsa-miR-548ae-5p, hsa-miR-548ah-3p, hsa-miR-548ah-5p, hsa-miR-548aj-3p, hsa-miR-548aj-5p, hsa-miR-548ak, hsa-miR-548am-3p, hsa-miR-548am-5p, hsa-miR-548an, hsa-miR-548ap-5p, hsa-miR-548aq-3p, hsa-miR-548aq-5p, hsa-miR-548ar-5p, hsa-miR-548as-5p, hsa-miR-548au-5p, hsa-miR-548av-3p, hsa-miR-548av-5p, hsa-miR-548aw, hsa-miR-548ay-5p, hsa-miR-548b-5p, hsa-miR-548bb-5p, hsa-miR-548c-5p, hsa-miR-548d-5p,
hsa-miR-548f-5p, hsa-miR-548g-3p, hsa-miR-548g-5p, hsa-miR-548h-5p, hsa-miR-548i, hsa-miR-548j-3p, hsa-miR-548j-5p, hsa-miR-548k, hsa-miR-548l, hsa-miR-548n, hsa-miR-548o-5p, hsa-miR-548q, hsa-miR-548w, hsa-miR-548x-3p, hsa-miR-548x-5p, hsa-miR-548y, hsa-miR-551b-5p, hsa-miR-552-3p, hsa-miR-552-5p, hsa-miR-556-5p, hsa-miR-558, hsa-miR-5583-3p, hsa-miR-559, hsa-miR-5590-3p, hsa-miR-561-3p,
hsa-miR-5680, hsa-miR-5688, hsa-miR-5689, hsa-miR-5692a, hsa-miR-5694, hsa-miR-5696, hsa-miR-5698, hsa-miR-5699-3p, hsa-miR-5699-5p, hsa-miR-570-3p, hsa-miR-5703, hsa-miR-573, hsa-miR-574-5p, hsa-miR-5787, hsa-miR-579-3p, hsa-miR-582-3p, hsa-miR-586, hsa-miR-588, hsa-miR-589-3p, hsa-miR-590-3p, hsa-miR-596, hsa-miR-599, hsa-miR-603, hsa-miR-6074, hsa-miR-6081,
hsa-miR-6083, hsa-miR-6085, hsa-miR-6086, hsa-miR-612, hsa-miR-6128, hsa-miR-615-3p, hsa-miR-620, hsa-miR-622, hsa-miR-626, hsa-miR-627-3p, hsa-miR-630, hsa-miR-632, hsa-miR-640, hsa-miR-642a-5p, hsa-miR-644a, hsa-miR-646, hsa-miR-6499-3p, hsa-miR-650, hsa-miR-6500-3p, hsa-miR-6501-3p, hsa-miR-6507-5p, hsa-miR-6511a-5p, hsa-miR-6512-3p, hsa-miR-6512-5p, hsa-miR-6513-3p,
hsa-miR-6515-3p, hsa-miR-6516-3p, hsa-miR-6516-5p, hsa-miR-652-5p, hsa-miR-653-3p, hsa-miR-660-3p, hsa-miR-661, hsa-miR-663b, hsa-miR-664b-3p, hsa-miR-665, hsa-miR-670-3p, hsa-miR-6720-5p, hsa-miR-6721-5p, hsa-miR-6727-3p, hsa-miR-6731-5p, hsa-miR-6732-3p, hsa-miR-6736-3p, hsa-miR-6740-3p, hsa-miR-6742-3p, hsa-miR-6744-3p, hsa-miR-6746-5p, hsa-miR-6747-3p, hsa-miR-6749-3p, hsa-miR-6754-5p, hsa-miR-6755-3p,
hsa-miR-6755-5p, hsa-miR-6756-3p, hsa-miR-6756-5p, hsa-miR-6760-3p, hsa-miR-6763-5p, hsa-miR-6766-5p, hsa-miR-6768-3p, hsa-miR-6768-5p, hsa-miR-6769b-3p, hsa-miR-6770-5p, hsa-miR-6771-5p, hsa-miR-6777-5p, hsa-miR-6778-3p, hsa-miR-6778-5p, hsa-miR-6779-5p, hsa-miR-6782-3p, hsa-miR-6783-3p, hsa-miR-6785-5p, hsa-miR-6786-5p, hsa-miR-6788-5p, hsa-miR-6790-3p, hsa-miR-6792-3p, hsa-miR-6794-3p, hsa-miR-6794-5p, hsa-miR-6795-5p,
hsa-miR-6797-5p, hsa-miR-6805-5p, hsa-miR-6807-5p, hsa-miR-6808-5p, hsa-miR-6809-3p, hsa-miR-6813-5p, hsa-miR-6817-5p, hsa-miR-6821-3p, hsa-miR-6823-3p, hsa-miR-6825-5p, hsa-miR-6826-3p, hsa-miR-6829-5p, hsa-miR-6833-3p, hsa-miR-6838-5p, hsa-miR-6840-5p, hsa-miR-6844, hsa-miR-6845-3p, hsa-miR-6846-5p, hsa-miR-6848-5p, hsa-miR-6849-3p, hsa-miR-6850-3p, hsa-miR-6852-5p, hsa-miR-6856-3p, hsa-miR-6858-5p, hsa-miR-6859-5p,
hsa-miR-6860, hsa-miR-6865-3p, hsa-miR-6867-5p, hsa-miR-6870-5p, hsa-miR-6875-3p, hsa-miR-6876-3p, hsa-miR-6878-3p, hsa-miR-6878-5p, hsa-miR-6883-5p, hsa-miR-6884-5p, hsa-miR-6885-3p, hsa-miR-6887-5p, hsa-miR-6888-5p, hsa-miR-6889-5p, hsa-miR-6892-5p, hsa-miR-6893-5p, hsa-miR-7-1-3p, hsa-miR-7-2-3p, hsa-miR-7106-5p, hsa-miR-7108-5p, hsa-miR-7110-3p, hsa-miR-7111-5p, hsa-miR-7154-5p, hsa-miR-7160-5p, hsa-miR-7161-3p,
hsa-miR-744-5p, hsa-miR-762, hsa-miR-764, hsa-miR-765, hsa-miR-766-3p, hsa-miR-766-5p, hsa-miR-7703, hsa-miR-7850-5p, hsa-miR-7852-3p, hsa-miR-7855-5p, hsa-miR-7856-5p, hsa-miR-8052, hsa-miR-8054, hsa-miR-8056, hsa-miR-8060, hsa-miR-8063, hsa-miR-8064, hsa-miR-8076, hsa-miR-8085, hsa-miR-8089, hsa-miR-8485, hsa-miR-873-5p, hsa-miR-875-3p, hsa-miR-877-3p, hsa-miR-891b,
hsa-miR-9-5p, hsa-miR-92a-2-5p, hsa-miR-92a-3p, hsa-miR-92b-3p, hsa-miR-93-5p, hsa-miR-939-3p, hsa-miR-939-5p, hsa-miR-940, hsa-miR-9500, hsa-miR-96-3p, hsa-miR-98-5p
